# plk2

Organism: Homo sapiens
Source: Harmonizome dataset GeneRIF Biological Term Annotations
Set type: biological term
Association: gene-biological term associations from literature-supported statements describing functions of genes
Measurement: association by literature curation

polo-like kinase 2. The protein encoded by this gene is a member of the polo family of serine/threonine protein kinases that have a role in normal cell division. This gene is most abundantly expressed in testis, spleen and fetal tissues, and its expression is inducible by serum, suggesting that it may also play an important role in cells undergoing rapid cell division. Alternatively spliced transcript variants encoding different isoforms have been found for this gene. [provided by RefSeq, Nov 2011] (NCBI Entrez Gene Database, 10769)

Genes (14):
- ADAM17 (ADAM metallopeptidase domain 17)
- CPAP (centrosome assembly and centriole elongation protein)
- CRK (CRK proto-oncogene, adaptor protein)
- EGR1 (early growth response 1)
- FBXW7 (F-box and WD repeat domain containing 7)
- MIR126 (microRNA 126)
- NPM1 (nucleophosmin 1)
- PIK3R2 (phosphoinositide-3-kinase regulatory subunit 2)
- PLK1 (polo like kinase 1)
- PLK2 (polo like kinase 2)
- PLK3 (polo like kinase 3)
- PLK4 (polo like kinase 4)
- SNCA (synuclein alpha)
- TNF (tumor necrosis factor)
